Set: Respiratory Tract Infections
Species: Homo sapiens
Database: Harmonizome dataset CTD Gene-Disease Associations
Link: http://ctdbase.org/detail.go?type=disease&acc=MESH:D012141
Set type: disease
Association: gene-disease associations by manual literature curation
Measurement: association by literature curation

Genes (690):
LEPR FBLN5 RPGR IL6 TNF CXCL8 IL1B CCL2 PTGS2 PDE4B IL10 DDIT3 IL4 IFNG IL1A NOS2 KCNE2 ICAM1 LEP NOX4 MDM2 MMP3 H3C1 TP53 SELP
CYP3A4 LDLR CCL19 SOCS2 CASP3 CRYAB DUSP1 HMOX1 ATM PVR CAT CDKN1A VCAM1 CYP1B1 TRIP13 TTC28 RALGAPA2 CCL3 TK1 ACACB FGD4 CKAP4 ACOT4 SLC22A6 MAPK3
EGR1 TBCK MAPK1 IL2 NFKBIZ ASPM E2F8 PLXNA2 SLC16A7 PRKCE INPP4A E2F7 PLCG1 DNMT3B SPTLC3 ERI2 MMP2 CASP8 INHBE XCR1 SKA3 GINS1 MMP8 CSF1 SOCS3
NR3C1 BAX IL2RB WDR72 CD8A CCND2 SPDL1 RFX5 CDC25B ASPH KIF20B FPR1 PDE4DIP CYP1A1 ZSWIM6 FOXP1 CCNA2 AHCY ITPR1 AURKA GSTP1 FAS CAMK2B SOD2 FN1
HAS2 F2R PLEKHG6 GPRC5B SLC22A8 EDN1 BCL2 RFC3 NEDD4L TMEM163 RIPK4 ZFHX4 IGFBP3 TNFRSF9 HSPD1 TRAIP NPTX1 CKAP2L S100A11 CENPE BIRC3 ABCA1 S100A9 CCL5 VAMP1
SPC25 PPARA VIPR1 MAGI1 SKA1 AGT MUC5AC PLEKHA6 ANK1 MKI67 MMP9 GSK3B MAFF ALB NFYA TRANK1 KRT71 S100A8 SLC29A1 GLS KLF12 CD93 PRC1 KIF23 IL18
TNFSF12 AUH AGO4 HMMR LITAF HJURP RELB TM4SF20 SOWAHA NAV2 ESCO2 DUSP14 RRM2 CENPF ARHGAP11A SAA2 PPARGC1A DNAJC6 TNRC18 ADIPOQ ALS2 TPM3 EDNRB IL11 NABP1
IL17RB FANCA NSD2 NCAPD2 FAT3 RSAD1 DUOX1 ABCC2 CAMKK2 TAC1 HSPA1A CLDN1 AREG GLI2 VEGFA SMYD1 NECTIN4 PKNOX2 MMP13 KIF26B USP49 PCNP TTR F3 GSTM1
PIDD1 PLAUR SLC7A5 ALDH3A1 CTSB ARHGEF39 LCN2 NTM RUFY2 OTX1 ACSL6 GCLC CAV1 CEMIP ACSS3 SCARB1 PMAIP1 STAT3 CD44 RAMP2 ASPA S100A4 CDK2 ABCB1 CD80
ZBTB20 FANCD2 CEP55 ENPP2 HMGB2 ABCB11 ATF3 CSF2 MAPK14 ANKRD22 IL2RA TSC22D3 LHX1 QSER1 TICRR CASZ1 SMC4 CDCA5 PDGFRA CD86 E2F2 B2M UGT1A1 MPO FTSJ1
RASSF3 SLC38A10 IL13 MBTD1 PPTC7 PRR11 HNF4G FGA KIFC1 ABCC4 EIF2AK3 CCDC70 CXCL11 ITGA4 UTS2 ANO3 MYO1B GTSE1 SHCBP1 PGK1 INHBA PTTG1 ST6GAL1 PHLDB3 STRIP2
HASPIN CCL4 CASP4 AKAP9 CALB1 MSR1 PSRC1 RPS6KA3 BABAM2 TTC39A PARPBP TANC1 ROBO4 NOS3 CLEC12B NCAPG UBE2T EFNB2 SCRT2 NQO1 CTNNB1 INSIG2 HJV GSTT1 STAMBPL1
RERE CXCL1 SLC8A1 NFKBIA TGFB1 CRP NRXN3 CLSPN WNT2B PCDH9 TACC3 HDHD3 AGXT2 MFGE8 TIMP1 MXD1 HSPA8 CCN2 CACNG7 GNAL GNG7 HBEGF MAPK8 H2AX GDF15
TIFA RBM33 MCTP1 KCTD15 KCND3 PFDN5 MYL7 MCM10 TLR4 ADIPOR2 CASP6 PTPRN2 RGS8 BORA PRKCB CDCA3 NLRP5 COL24A1 ZNF7 ETS2 EZH2 GPX2 RELA BRD8 RPLP1
EOMES RNF43 MXD3 TROAP DAO C1QB CYBA ADM ZEB1 CEBPB TIMP4 MICAL2 SLC25A27 STK38 HSPA5 JUN SCD HLA-DOB LBP ZBTB49 TMED9 TFEC EPS8L2 ARHGAP26 PPID
SLC7A11 CCND1 KPNA2 ODC1 SELL FNBP1L LTA CDCA7L TUBA8 PTPRJ SRXN1 ABCG2 SULT2B1 TNFRSF8 LRBA G2E3 PARP14 PABPC1 SLFN12L INO80D TNFSF10 DGAT2 CAP2 CENPM LBR
SNRK MAP7 TJP3 SELENOM KIF2C TIPARP CXCL10 SERPINB8 CTNND1 PSD3 ZBTB10 FRMD4A MCF2L CENPI PLCB1 PEX5L PRMT8 INTS11 ACBD7 ZMYND15 DOK6 CCNE1 HIF1A ACTA2 GPR137B
STIL PDE7A FRY CKLF KIF18A BRIP1 CYP17A1 NCF1 TUBA1A SLC22A7 PDLIM2 GRK3 CENPK KNTC1 MEX3B RBMS1 FOSL2 DUSP5 CYP2E1 MAP7D2 FAM217B PTK2B IL33R ADHFE1 PPP1R1B
PHIP OIP5 CFC1 NEIL3 SLC35F3 IL1R2 CKS2 GATA3 CMPK2 DAPK1 NUSAP1 CLEC7A NCF2 CAMK2A BUB1 MCM4 CATSPERD PTP4A1 IL12B CD14 TF ATP5F1E CDH5 ARHGEF7 GFRA2
C8B MCM5 ERCC6L TACSTD2 ADAM8 ARID1A KNSTRN NME4 BUB1B OBI1 SCML2 BLTP3A PPFIA3 ACRBP MMP28 BPIFA1 SQSTM1 LIN7A HDAC4 ABCG5 SERPINB2 KIF20A CYP7A1 HNRNPDL CXCL5
POLA2 CXCL12 HIVEP1 FIGNL1 FOS MRAP2 HS3ST2 CLEC5A SHE DNASE2B TBC1D20 GGT6 KIN FABP9 UBE3C CEP164 TMTC3 DOK3 LRRK1 RNASEH2B ENC1 NEFL PPARG ABCC1 GPX1
SLCO4A1 LY96 CDK1 DBF4 NEFH EGFR BTG1 PSD STK35 RGS1 IRAK2 DISP2 PBX1 KEL PLIN2 ORM1 AR ALDOA CDC6 NR4A1 SGMS1 ATP5MC1 LSS INCENP LSP1
CHAF1A CCL28 MLXIP CD6 GPR137C ZNF467 ZNHIT6 MAGIX DNAH8 KDR UBE2C PRDX6 GPAT3 WFDC2 HPGD MCM6 GRIN2A PSMD12 PXN CXCL2 GLA GPX4 H2AC21 XPO7 SNAPIN
WDR45B GPC2 S100PBP RPGRIP1 EP400 SPP1 EGLN1 NCAPG2 TNFRSF12A AURKB SLC2A3 BIRC5 TAGLN ALAS1 IRAG1 FLT1 FAM13C FUT7 ING5 TPCN1 CYP20A1 GREB1 TIA1 TNFAIP8 KIF15
NR4A2 FKBP5 AQP3 SLC2A1 MTHFR OGT MELK TNFAIP2 RPS19 BMP4 PRPF31 KCNC3 RGS13 GADD45A KCTD14 UBASH3B ELF4 SLC8B1 ADAT2 SCAPER FPR2 FGF6 USP31 MAP1B NCAPH
ELF3 DHFR ASF1B EEF2K TOP2A DEPP1 NINJ1 ANO10 IGSF10 DOCK11 CPS1 NUP93 JPH3 ATP11A CKAP2 HLA-DMB DOCK7 ATAD5 TEX30 SPARC SLC38A5 PRIM1 ACTG2 NUF2 STAT1
HNF1A IGSF9B LMNTD2 PIK3R1 CYP27B1 OPCML ACOX3 DSCR8 STAB2 CLU MYC S1PR5 CCNB1 CCL20 BCL2L1 OSMR ABCD3 COL1A1 RSAD2 SAA1 FMO5 SOD1 CKS1B GRIN2C PRCP
GEM TNFSF9 ATR CYP2C8 LIAS INTS7 NRG4 INTU SREBF1 RUNX2 CD40 OGG1 LDHA IL23A IL7R
